Organism: Drosophila melanogaster
Source: Gene Ontology annotations
Aspect: biological process
Evidence codes: IMP mutant phenotype

Genes annotated directly (1):
- fwe (flower): involved in, IMP PMID:28414717

GO term: positive regulation of presynaptic cytosolic calcium concentration
Any process that increases the concentration of calcium ions in the presynaptic cytosol.
Identifier: GO:0099533
Parent terms: is a positive regulation of cytosolic calcium ion concentration
